GO term: ATP transmembrane transporter activity
Species: Homo sapiens
Database: Gene Ontology annotations
Description: Enables the transfer of ATP, adenosine triphosphate, from one side of a membrane to the other.
Identifier: GO:0005347
Parent terms: is a adenine nucleotide transmembrane transporter activity; is a purine ribonucleotide transmembrane transporter activity
Child terms with annotated genes: ATP:ADP antiporter activity (6); ATP:phosphate antiporter activity (4)
Aspect: molecular function
Evidence codes: IBA biological aspect of ancestor; IDA direct assay; IEA electronic annotation; IGI genetic interaction; IMP mutant phenotype; ISS sequence or structural similarity

Genes annotated directly (7):
- ANKH (ANKH inorganic pyrophosphate transport regulator): enables, IDA PMID:32639996; IDA PMID:35147247
- PANX1 (pannexin 1): enables, IDA PMID:15304325
- SLC17A9 (solute carrier family 17 member 9): enables, IDA PMID:18375752; IMP PMID:18375752
- SLC25A17 (solute carrier family 25 member 17): enables, IGI with UniProtKB:Q06497 PMID:12445829; IBA
- SLC25A24 (solute carrier family 25 member 24): enables, IMP PMID:22015608
- SLC25A41 (solute carrier family 25 member 41): enables, ISS; IEA
- SLC25A42 (solute carrier family 25 member 42): enables, IDA PMID:19429682

Further genes annotated to more specific terms (7):
SLC25A6 SLC25A23 SLC25A31 SLC35B1 SLC25A5 SLC25A4 SLC25A25
